Panel: Neurotransmitter Defects
Species: Homo sapiens
Database: PanelApp Australia gene panels (green: diagnostic grade; amber: borderline; red: low evidence)
Description: This panel was developed and is maintained by VCGS. The panel contains genes associated with neurotransmitter disorders, a heterogeneous group of disorders involving defects in the metabolism of monoamines (dopamine, norepinephrine, epinephrine and serotonin), GABA and glycine. The clinical presentations were highly variable, and may include seizures, neurodevelopmental delay, movement disorders, gait abnormalities, hypotonia, autonomic features. Measurement of neurotransmitter metabolites in cerebral spinal fluid (CSF) may be helpful in delineating the metabolic defects. This panel has been compared against the Genomics England PanelApp 'Neurotransmitter disorders' panel V1.6 with all discrepancies resolved and reciprocal feedback provided to Genomics England.
Parent terms: is a Neurology and neurodevelopmental disorders

Genes on the panel (41):
- GRIA4 (glutamate ionotropic receptor AMPA type subunit 4): green, (monoallelic; Glutamate neurotransmitter disorders; Neurodevelopmental disorder with or without seizures and gait abnormalities MONDO:0060641) PMID:35518358 PMID:29220673
- DBH (dopamine beta-hydroxylase): green, (biallelic; Dopamine beta-hydroxylase deficiency, MIM#223360) PMID:11857564
- PTS (6-pyruvoyltetrahydropterin synthase): green, (biallelic; Hyperphenylalaninemia, BH4-deficient, A, MIM# 261640) PMID:9222755
- DDC (dopa decarboxylase): green, (biallelic; Aromatic L-amino acid decarboxylase deficiency, MIM# 608643) PMID:20505134
- PNPO (pyridoxamine 5'-phosphate oxidase): green, (biallelic; Pyridoxamine 5'-phosphate oxidase deficiency, MIM# 610090)
- GABBR2 (gamma-aminobutyric acid type B receptor subunit 2): green, (monoallelic; Developmental and epileptic encephalopathy, 59 MONDO:0033368; Gamma-aminobutyric acid neurotransmitter disorders) PMID:35850019
- SLC25A22 (solute carrier family 25 member 22): red, (biallelic; Epileptic encephalopathy, early infantile, 3, MIM# 609304)
- SLC18A2 (solute carrier family 18 member A2): green, (biallelic; Parkinsonism-dystonia, infantile, 2, MIM#	618049) PMID:23363473 PMID:31240161
- GLRB (glycine receptor beta): green, (biallelic; Hyperekplexia 2, MIM# 614619) PMID:21391991 PMID:11929858
- GABRB3 (gamma-aminobutyric acid type A receptor subunit beta3): green, (monoallelic; Epileptic encephalopathy, early infantile, 43, MIM# 617113) PMID:23934111 PMID:27476654
- QDPR (quinoid dihydropteridine reductase): green, (biallelic; Hyperphenylalaninemia, BH4-deficient, C, MIM# 261630) PMID:11153907
- ALPL (alkaline phosphatase, biomineralization associated): red, (both monoallelic and biallelic; Hypophosphatasia)
- GRIN1 (glutamate ionotropic receptor NMDA type subunit 1): green, (both monoallelic and biallelic; Glutamate neurotransmitter disorders; Complex neurodevelopmental disorder MONDO:0100038) PMID:29365063 PMID:27164704
- ALDH7A1 (aldehyde dehydrogenase 7 family member A1): green, (biallelic; Epilepsy, pyridoxine-dependent, MIM# 266100)
- TH (tyrosine hydroxylase): green, (biallelic; Segawa syndrome, recessive , MIM#605407) PMID:17696123 PMID:11246459
- GRM1 (glutamate metabotropic receptor 1): green, (both monoallelic and biallelic (but biallelic mutations cause a more severe disease form); Cerebellar ataxia MONDO:0000437; Glutamate neurotransmitter disorders) PMID:26308914 PMID:31319223
- GCH1 (GTP cyclohydrolase 1): green, (both monoallelic and biallelic (but biallelic mutations cause a more severe disease form); Hyperphenylalaninemia, BH4-deficient, B, MIM# 233910; Dystonia, DOPA-responsive, with or without hyperphenylalaninemia, MIM# 128230)
- GABRB1 (gamma-aminobutyric acid type A receptor subunit beta1): green, (monoallelic; Developmental and epileptic encephalopathy, 45 MONDO:0014942; Gamma-aminobutyric acid neurotransmitter disorders) PMID:23934111 PMID:27273810
- GLRA1 (glycine receptor alpha 1): green, (both monoallelic and biallelic; Hyperekplexia 1, MIM# 149400) PMID:8298642 PMID:16832093
- GRIN2B (glutamate ionotropic receptor NMDA type subunit 2B): green, (monoallelic; Glutamate neurotransmitter disorders; Complex neurodevelopmental disorder MONDO:0100038) PMID:28377535
- SLC6A9 (solute carrier family 6 member 9): green, (biallelic; Atypical glycine encephalopathy MONDO:0015010; Glycine neurotransmitter disorders) PMID:27481395 PMID:27773429
- SLC6A5 (solute carrier family 6 member 5): green, (both monoallelic and biallelic; Hyperekplexia 3, MIM# 614618) PMID:16751771
- GABRB2 (gamma-aminobutyric acid type A receptor subunit beta2): green, (monoallelic; Epileptic encephalopathy, infantile or early childhood, 2 MONDO:0020631; Gamma-aminobutyric acid neurotransmitter disorders) PMID:27789573 PMID:35850019
- DHFR (dihydrofolate reductase): green, (biallelic; Megaloblastic anemia due to dihydrofolate reductase deficiency, MIM#	613839) PMID:21310276 PMID:21310277
- DNAJC12 (DnaJ heat shock protein family (Hsp40) member C12): green, (biallelic; Hyperphenylalaninemia, mild, non-BH4-deficient, MIM#	617384) PMID:28132689 PMID:30139987
- ARHGEF9 (Cdc42 guanine nucleotide exchange factor 9): red, (x-linked; Epileptic encephalopathy, early infantile, 8, MIM# 300607) PMID:31942680 PMID:30048823
- ABAT (4-aminobutyrate aminotransferase): green, (biallelic; GABA-transaminase deficiency, MIM# 613163) PMID:28411234 PMID:27596361
- MAOA (monoamine oxidase A): green, (x-linked; Brunner syndrome, MIM# 300615) PMID:25807999 PMID:24169519
- GRIA3 (glutamate ionotropic receptor AMPA type subunit 3): green, (x-linked; Glutamate neurotransmitter disorders; X-linked complex neurodevelopmental disorder MONDO:0100148) PMID:38038360
- SLC6A1 (solute carrier family 6 member 1): green, (monoallelic; Myoclonic-atonic epilepsy MONDO:0014633) PMID:34028503
- GABRD (gamma-aminobutyric acid type A receptor subunit delta): green, (monoallelic; Intellectual disability; Epilepsy) PMID:15115768 PMID:34633442
- GRIN2D (glutamate ionotropic receptor NMDA type subunit 2D): green, (monoallelic; Glutamate neurotransmitter disorders; Complex neurodevelopmental disorder MONDO:0100038) PMID:30280376 PMID:27616483
- GPHN (gephyrin): red, (biallelic; Molybdenum cofactor deficiency C, MIM# 615501)
- SPR (sepiapterin reductase): green, (biallelic; Dystonia, dopa-responsive, due to sepiapterin reductase deficiency 612716) PMID:22522443
- GRIN2A (glutamate ionotropic receptor NMDA type subunit 2A): green, (monoallelic; Glutamate neurotransmitter disorders; Complex neurodevelopmental disorder MONDO:0100038) PMID:30544257
- FOLR1 (folate receptor alpha): green, (biallelic; Neurodegeneration due to cerebral folate transport deficiency, MIM#	613068) PMID:19732866 PMID:30420205
- PCBD1 (pterin-4 alpha-carbinolamine dehydratase 1): amber, (biallelic; Hyperphenylalaninemia, BH4-deficient, D, MIM# 264070) PMID:9585615
- ALDH5A1 (aldehyde dehydrogenase 5 family member A1): green, (biallelic; Succinic semialdehyde dehydrogenase deficiency, MIM# 271980) PMID:9683595 PMID:14635103
- SLC6A3 (solute carrier family 6 member 3): green, (biallelic; Parkinsonism-dystonia, infantile, 1, MIM# 613135) PMID:21112253
- GABRA1 (gamma-aminobutyric acid type A receptor subunit alpha1): green, (monoallelic; Epileptic encephalopathy, early infantile, 19, MIM# 615744) PMID:24623842
- GABRG2 (gamma-aminobutyric acid type A receptor subunit gamma2): green, (monoallelic; Epileptic encephalopathy, early infantile, 74 618396; Epilepsy, generalized, with febrile seizures plus, type 3 607681) PMID:11326274 PMID:11326275
